# carbon utilization

Organism: Candidozyma auris
Source: Gene Ontology annotations
Aspect: biological process
Evidence codes: IEA electronic annotation

A series of processes that forms an integrated mechanism by which a cell or an organism detects the depletion of primary carbon sources and then activates genes to scavenge the last traces of the primary carbon source and to transport and metabolize alternative carbon sources such as carbon dioxide or carbonic acid. The utilization process begins when the cell or organism detects carbon levels, includes the activation of genes whose products detect, transport or metabolize carbon-containing substances, and ends when carbon is incorporated into the cell or organism's metabolism.

Genes annotated directly (1):
- B9J08_000363: acts upstream of or within, IEA

Identifier: GO:0015976
Synonyms: carbon utilization by utilization of organic compounds; heterotrophy
Parent terms: is a response to nutrient levels
